Organism: Mus musculus
Source: MSigDB 2026.2.Mm, GO biological process

Members (13):
- Abcb1a (ATP-binding cassette, sub-family B member 1A)
- Abcb1b (ATP-binding cassette, sub-family B member 1B)
- Abcc1 (ATP-binding cassette, sub-family C member 1)
- Abcc2 (ATP-binding cassette, sub-family C member 2)
- Abcg2 (ATP binding cassette subfamily G member 2 (Junior blood group))
- Abcg3 (ATP binding cassette subfamily G member 3)
- Oscp1 (organic solute carrier partner 1)
- Pim1 (Pim1, proto-oncogene, serine/threonine kinase)
- Ralbp1 (ralA binding protein 1)
- Slc17a3 (solute carrier family 17 (sodium phosphate), member 3)
- Slc22a18
- Slc47a1 (solute carrier family 47, member 1)
- Slc47a2 (solute carrier family 47, member 2)

Gene list: GOBP_XENOBIOTIC_DETOXIFICATION_BY_TRANSMEMBRANE_EXPORT_ACROSS_THE_PLASMA_MEMBRANE
xenobiotic detoxification by transmembrane export across the plasma membrane
Exact source: GO:1990961
